Set: mmu-miR-30d-5p
Species: Mus musculus
Database: Enrichr library miRTarBase 2017
Set type: experimentally supported targets of a microRNA
Resource: http://mirtarbase.mbc.nctu.edu.tw/

Genes (37):
Amer1, Lpar3, Bdnf, Eno2, Zfp711, Csf1, Fam227a, Nfatc3, Tbc1d5, Tomm70a, ZNF446, Slc16a1, Pigh, Hoxb3, Camk4, Cd300a, Strip1, Tnrc6b, ZNF25, Gskip, Reep4, Wdr44, Wdr89, Map4k4, Mtdh,
Ptrhd1, Il18r1, Ing1, Cdk13, Oga, Ints12, Rrad, Dpy19l1, Serpine1, Six4, Cep170b, Pgr
